Organism: Canis lupus familiaris
Source: Gene Ontology annotations
Aspect: cellular component
Evidence codes: IEA electronic annotation; ISS sequence or structural similarity

Genes annotated directly (1):
- CTSV (cathepsin V): located in, ISS; IEA

Genes annotated directly: located in, IEA (6):
- CTSL3 (cathepsin L family member 3)
- DNM1 (dynamin 1)
- CHGA (chromogranin A)
- A0A8I3S3H5
- CLU (clusterin)
- SERPINA3 (serpin family A member 3)

Further genes annotated to more specific terms (15):
- ATP8A1 (ATPase phospholipid transporting 8A1)
- ANXA6 (annexin A6)
- SLC17A9 (solute carrier family 17 member 9)
- DBH (dopamine beta-hydroxylase)
- ANXA7 (annexin A7)
- ANXA3 (annexin A3)
- CYB561 (cytochrome b561)
- SYT2 (synaptotagmin 2)
- SRI (sorcin)
- ANXA4 (annexin A4)
- ANXA11 (annexin A11)
- SYT1 (synaptotagmin 1)
- PENK (proenkephalin)
- ANXA8L1 (annexin A8-like 1)
- DNAJC5 (DnaJ heat shock protein family (Hsp40) member C5)

GO term: chromaffin granule
Specialized secretory vesicle found in the cells of adrenal glands and various other organs, which is concerned with the synthesis, storage, metabolism, and secretion of epinephrine and norepinephrine.
Identifier: GO:0042583
Parent terms: is a secretory granule
Child terms with annotated genes: chromaffin granule lumen (2); chromaffin granule membrane (14)
